Organism: Mus musculus
Source: Gene Ontology annotations
Aspect: molecular function
Evidence codes: IBA biological aspect of ancestor; IEA electronic annotation; ISO sequence orthology

Genes annotated directly (4):
- Msh6 (mutS homolog 6): contributes to, IBA; IEA | enables, IEA
- Rad51d (RAD51 paralog D): enables, IEA; ISO
- Msh2 (mutS homolog 2): contributes to, IBA; IEA | enables, IEA
- Ercc6 (excision repair cross-complementing rodent repair deficiency, complementation group 6): enables, IEA; ISO

Genes annotated directly: enables, IEA (13):
Dmc1, Mlh1, Mlh3, Msh3, Msh4, Msh5, Pms1, Pms2, Rad51, Rad51b, Rad51c, Xrcc2, Xrcc3

GO term: ATP-dependent DNA damage sensor activity
A molecule that recognises toxic DNA structures, and initiates a signaling response, driven by ATP hydrolysis.
Identifier: GO:0140664
Synonyms: ATP-dependent DNA damage sensing activity
Parent terms: is a ATP-dependent activity, acting on DNA; is a DNA damage sensor activity
